chiasma
Homo sapiens, Gene Ontology annotations

A connection formed between chromatids, visible during meiosis, thought to be the point of the interchange involved in crossing-over.

Identifier: GO:0005712
Parent terms: is a cellular anatomical structure; part of condensed nuclear chromosome
Aspect: cellular component
Evidence codes: IEA electronic annotation

Genes annotated directly (1):
- MLH1 (mutL homolog 1): located in, IEA
